PMC7386311-mmc2.xlsx-UP Gene interactions-Gene 1
Homo sapiens, Enrichr library Rummagene signatures

Study: PMC7386311
Set type: gene sets mined from supplementary tables of open-access papers
Resource: https://rummagene.com/

Labelled up (14):
ADAMTS5, AVPI1, CEACAM21, CXCL5, CXCL6, DDIT4, IL6ST, LCN2, MMP10, MMP13, MMP16, MMP9, PZP, RECK
